arachidonate 8,9-epoxygenase activity
Canis lupus familiaris, Gene Ontology annotations

Catalysis of an NADPH- and oxygen-dependent reaction that converts arachidonic acid to cis-8,9-epoxyeicosatrienoic acid.

Identifier: GO:0106302
Synonyms: arachidonic acid 8,9-epoxygenase activity
Parent terms: is a arachidonate epoxygenase activity
Aspect: molecular function
Evidence codes: IEA electronic annotation

Genes annotated directly (1):
- CYP1A1 (cytochrome P450 family 1 subfamily A member 1): enables, IEA
